Benign neoplasm of thyroid gland
Homo sapiens, DisGeNET, all sources

UMLS: C0154038
Class: Neoplastic Process

Score below 0.1, mostly text-mined (10):
ALK, APC, APP, CTNNB1, IQGAP1, HT, MIR200A, MIR449B, MIR608, MIR933
